Disease: hidradenitis suppurativa
Species: Caenorhabditis elegans
Database: Alliance of Genome Resources disease annotations
Description: A hidradenitis that is characterized by chronic inflammation of the apocrine sweat glands, has symptom painful nodules, abscesses, sinus tract formation, scarring, erythema, pruritis, and pain, and has material basis in chronic inflammation of the apocrine sweat glands leading to recurrent folliculitis and an accompanying immune response that worsens inflammation.
Identifier: DOID:2280
Synonyms: acne inversa; acne inversas; suppurative hidradenitis
Parent terms: is a hidradenitis; is a Bacterial Skin Diseases; is a Suppuration
Evidence codes: IEA electronic annotation

Associated genes (3):
- aph-2 (Nicastrin): implicated via orthology, IEA based on NCSTN (Hsa)
- pen-2 (Gamma-secretase subunit pen-2): implicated via orthology, IEA based on PSENEN (Hsa)
- sel-12 (Presenilin sel-12): implicated via orthology, IEA based on PSEN1 (Hsa), psen1 (Dre)
